prospore membrane
Saccharomyces cerevisiae S288C, Gene Ontology annotations

The prospore membrane is a double-membraned structure that extends from the cytoplasmic face of the spindle pole bodies to encompass the spindle pole bodies and the four nuclear lobes that are formed during meiosis. It helps isolate the meiotic nuclei from the cytoplasm during spore formation and serves as a foundation for the formation of the spore walls. An example of this component is found in Schizosaccharomyces pombe.

Identifier: GO:0005628
Synonyms: ascospore-type prospore membrane; FSM
Parent terms: is a membrane; part of ascospore-type prospore
Child terms with annotated genes: prospore membrane leading edge (5)
Aspect: cellular component
Evidence codes: EXP inferred from experiment; HDA high-throughput direct assay; IBA biological aspect of ancestor; IDA direct assay; IEA electronic annotation; IMP mutant phenotype; NAS non-traceable author statement

Genes annotated directly (77):
- ADY3 (Ady3p): located in, IDA PMID:11742972; IDA PMID:11973299; IEA
- AKL1 (serine/threonine protein kinase AKL1): located in, HDA PMID:24390141
- APS2 (Aps2p): located in, HDA PMID:24390141
- BEM2 (GTPase-activating protein BEM2): located in, HDA PMID:24390141
- BIL2 (Bil2p): located in, HDA PMID:24390141
- BNI1 (formin BNI1): located in, HDA PMID:24390141
- BUD2 (GTPase-activating protein BUD2): located in, HDA PMID:24390141
- BUD6 (formin-mediated actin nucleation enhancer): located in, HDA PMID:24390141
- CBK1 (serine/threonine protein kinase CBK1): located in, HDA PMID:24390141
- CDA1 (chitin deacetylase CDA1): located in, HDA PMID:24390141
- CDC10 (septin CDC10): located in, IDA PMID:18826657; HDA PMID:24390141
- CDC11 (septin CDC11): located in, IDA PMID:18826657; HDA PMID:24390141
- CDC12 (septin CDC12): located in, HDA PMID:24390141
- CDC3 (septin CDC3): located in, IDA PMID:18826657
- CHS3 (chitin synthase CHS3): located in, IDA PMID:15755916
- CHS7 (Chs7p): located in, HDA PMID:24390141
- CSR1 (Csr1p): located in, HDA PMID:24390141
- CWP1 (Cwp1p): located in, IDA PMID:18756268
- DON1 (Don1p): located in, IDA PMID:11742972; IDA PMID:11973299; IEA
- DTR1 (Dtr1p): located in, IDA PMID:12455697; IDA PMID:15755916; IEA
- EXO70 (GTP-Rho binding exocyst subunit EXO70): located in, HDA PMID:24390141
- EXO84 (exocyst subunit EXO84): located in, HDA PMID:24390141
- FLR1 (Flr1p): is active in, IDA (existence overlaps ascospore-type prospore membrane formation) PMID:41700724
- GIP1 (protein phosphatase regulator GIP1): is active in, IDA (existence starts and ends during ascospore formation) PMID:29046399 | located in, IDA PMID:11724821
- GSC2 (1,3-beta-glucan synthase GSC2): located in, IDA PMID:15755916
- HOS3 (histone deacetylase): located in, HDA PMID:24390141
- HUL4 (putative E3 ubiquitin-protein ligase HUL4): located in, HDA PMID:24390141
- KEL1 (Kel1p): located in, HDA PMID:24390141
- LDS1 (Lds1p): is active in, IBA | located in, IDA (existence overlaps meiosis II) PMID:23966878; IEA
- LDS2 (Lds2p): is active in, IBA | located in, IDA PMID:23966878; IEA
- MIP6 (Mip6p): located in, IDA PMID:28193845; IEA
- MPC54 (Mpc54p): located in, IEA
- MSO1 (Mso1p): located in, IDA PMID:16030256; HDA PMID:24390141
- OSW1 (Osw1p): located in, IDA PMID:15590821
- OSW2 (Osw2p): located in, IDA PMID:15590821; IEA
- PES4 (Pes4p): located in, IDA PMID:28193845; IEA
- RGD1 (GTPase-activating protein RGD1): located in, HDA PMID:24390141
- RRT5 (Rrt5p): located in, HDA PMID:24390141
- RRT8 (Rrt8p): is active in, IBA | located in, IDA PMID:23966878; IEA
- SEC15 (Rab GTPase-binding exocyst subunit SEC15): located in, HDA PMID:24390141
- SEC3 (GTP-Rho binding exocyst subunit SEC3): located in, HDA PMID:24390141
- SEC5 (exocyst subunit SEC5): located in, HDA PMID:24390141
- SEC6 (SNARE-binding exocyst subunit SEC6): located in, HDA PMID:24390141
- SEC8 (exocyst subunit SEC8): located in, HDA PMID:24390141
- SGA1 (glucan 1,4-alpha-glucosidase): located in, HDA PMID:24390141
- SHC1 (Shc1p): located in, IDA PMID:15755916
- SHS1 (septin SHS1): located in, HDA PMID:24390141
- SMA1 (Sma1p): located in, IDA PMID:16148007; HDA PMID:24390141
- SMA2 (Sma2p): located in, IDA PMID:17298976; IDA PMID:18756268; HDA PMID:24390141; IEA
- SNC1 (SNAP receptor SNC1): located in, NAS PMID:10924463
- SNC2 (SNAP receptor SNC2): located in, NAS PMID:10924463
- SPO1 (putative carboxylic ester hydrolase): located in, IDA PMID:18756268
- SPO14 (phospholipase D): located in, IDA PMID:9693364
- SPO19 (Spo19p): located in, IDA PMID:18756268
- SPO20 (Spo20p): located in, NAS PMID:10924463; IDA PMID:14742704; IMP PMID:9425151; IEA
- SPO21 (Spo21p): located in, IEA
- SPO24 (Spo24p): located in, IDA PMID:25127041; IEA
- SPO71 (Spo71p): is active in, IBA | located in, IDA PMID:24036347; IEA
- SPO73 (Spo73p): located in, IDA PMID:26605945; IDA PMID:27303688; IEA
- SPR1 (glucan 1,3-beta-glucosidase): located in, HDA PMID:24390141
- SPR28 (septin SPR28): located in, IDA PMID:18826657
- SPR3 (septin SPR3): located in, IDA PMID:18826657; IEA
- SPS1 (putative serine/threonine protein kinase SPS1): located in, IDA PMID:27182947
- SSO1 (syntaxin): located in, NAS PMID:10924463; IDA PMID:17298976; IDA PMID:19502581; IEA
- SSO2 (syntaxin): located in, IDA PMID:19502581; IEA
- SSP1 (Ssp1p): located in, IDA PMID:11742972; IEA
- SSP2 (Ssp2p): located in, HDA PMID:24390141
- SYP1 (Syp1p): located in, HDA PMID:24390141
- VPS13 (membrane morphogenesis protein VPS13): located in, IDA PMID:22442115; EXP PMID:24036347; HDA PMID:24390141; IDA PMID:27280386; 1 more
- YAP1801 (Yap1801p): located in, HDA PMID:24390141
- YAP1802 (Yap1802p): located in, HDA PMID:24390141
- YFL040W (uncharacterized protein): located in, HDA PMID:24390141
- YGL138C (uncharacterized protein): located in, HDA PMID:24390141
- YGR266W (uncharacterized protein): located in, HDA PMID:24390141
- YNL018C (uncharacterized protein): located in, HDA PMID:24390141
- YNL019C (uncharacterized protein): located in, HDA PMID:24390141
- YSW1 (Ysw1p): located in, IDA PMID:19465564

Complexes and other annotated entities (2):
- Vesicular SNARE complex SSO1-SPO20-SNC2: located in, NAS PMID:10924463
- Vesicular SNARE complex SSO1-SPO20-SNC1: located in, NAS PMID:10924463

Further genes annotated to more specific terms (2):
IRC10, SMK1
